# NONHSAG030690

Organism: Homo sapiens
Source: miEAA, NPInter mature

microRNAs (14):
- hsa-miR-195-3p
- hsa-miR-217-5p
- hsa-miR-184
- hsa-miR-16-1-3p
- hsa-miR-4644
- hsa-miR-185-3p
- hsa-miR-1197
- hsa-miR-503-3p
- hsa-miR-424-5p
- hsa-miR-15b-5p
- hsa-miR-1224-3p
- hsa-miR-497-3p
- hsa-miR-335-3p
- hsa-miR-103a-2-5p
